# positive regulation of cell cycle

Organism: Danio rerio
Source: ZFIN single-gene phenotypes, by affected structure or process
Aspect: biological process

Any process that activates or increases the rate or extent of progression through the cell cycle.

Genes whose perturbation gives this phenotype (1):
- ssrp1a (structure specific recognition protein 1a): (disrupted) ssrp1a<s819/s819>; rw0405bTg; rw0410hTg ZDB-PUB-130408-7

Identifier: GO:0045787
Synonyms: positive regulation of cell cycle progression; positive regulation of progression through cell cycle; up regulation of progression through cell cycle; up-regulation of progression through cell cycle; upregulation of progression through cell cycle
Parent terms: is a positive regulation of cellular process; is a regulation of cell cycle
Regulates: positively regulates cell cycle
